Organism: Homo sapiens
Source: Harmonizome dataset DISEASES Text-mining Gene-Disease Association Evidence Scores
Set type: disease
Association: gene-disease associations from automated text-mining of biomedical literature
Measurement: association by text-mining

Genes (7):
- SLC25A19 (solute carrier family 25 member 19)
- FRS2 (fibroblast growth factor receptor substrate 2)
- TIMP2 (TIMP metallopeptidase inhibitor 2)
- TIMP1 (TIMP metallopeptidase inhibitor 1)
- MMP2 (matrix metallopeptidase 2)
- MMP9 (matrix metallopeptidase 9)
- EGFR (epidermal growth factor receptor)

Set: nasal cavity squamous cell carcinoma
A nasal cavity carcinoma that has_material_basis_in squamous cells. (Human Disease Ontology, DOID_5515)
